# PMC5189935-pmed.1002201.s013.xlsx-HR HER2- Amplification-11P11 2 ERBB2

Organism: Homo sapiens
Source: Enrichr library Rummagene kinases
Set type: gene sets mined from supplementary tables of open-access papers
Resource: https://rummagene.com/

Genes (40):
- LRP4 (LDL receptor related protein 4)
- CHRM4 (cholinergic receptor muscarinic 4)
- PRDM11 (PR/SET domain 11)
- ARHGAP1 (Rho GTPase activating protein 1)
- DGKZ (diacylglycerol kinase zeta)
- MDK (midkine)
- CHST1 (carbohydrate sulfotransferase 1)
- EXT2 (exostosin glycosyltransferase 2)
- F2 (coagulation factor II, thrombin)
- CREB3L1 (cAMP responsive element binding protein 3 like 1)
- CKAP5 (cytoskeleton associated protein 5)
- SYT13 (synaptotagmin 13)
- TSPAN18 (tetraspanin 18)
- MADD (MAP kinase activating death domain)
- SPI1 (Spi-1 proto-oncogene)
- TP53I11 (tumor protein p53 inducible protein 11)
- ALX4 (ALX homeobox 4)
- RAPSN (receptor associated protein of the synapse)
- SLC39A13 (solute carrier family 39 member 13)
- ZNF408 (zinc finger protein 408)
- AMBRA1 (autophagy and beclin 1 regulator 1)
- ARFGAP2 (ARF GTPase activating protein 2)
- MYBPC3 (myosin binding protein C3)
- MAPK8IP1 (mitogen-activated protein kinase 8 interacting protein 1)
- DDB2 (damage specific DNA binding protein 2)
- PEX16 (peroxisomal biogenesis factor 16)
- CRY2 (cryptochrome circadian regulator 2)
- HARBI1 (harbinger transposase derived 1)
- CELF1 (CUGBP Elav-like family member 1)
- LARGE2 (LARGE xylosyl- and glucuronyltransferase 2)
- PACSIN3 (protein kinase C and casein kinase substrate in neurons 3)
- NR1H3 (nuclear receptor subfamily 1 group H member 3)
- ACP2 (acid phosphatase 2, lysosomal)
- CSTPP1 (centriolar satellite-associated tubulin polyglutamylase complex regulator 1)
- FREY1 (Frey regulator of sperm-oocyte fusion 1)
- PHF21A (PHD finger protein 21A)
- ATG13 (autophagy related 13)
- CD82 (CD82 molecule)
- PSMC3 (proteasome 26S subunit, ATPase 3)
- SLC35C1 (solute carrier family 35 member C1)

Study: PMC5189935
